'de novo' AMP biosynthetic process
Saccharomyces cerevisiae S288C, Gene Ontology annotations

The chemical reactions and pathways resulting in the formation of adenosine monophosphate (AMP) from inosine 5'-monophosphate (IMP).

Identifier: GO:0044208
Parent terms: is a AMP biosynthetic process
Aspect: biological process
Evidence codes: IBA biological aspect of ancestor; IEA electronic annotation

Genes annotated directly (2):
- ADE12 (adenylosuccinate synthase): involved in, IBA; IEA
- ADE13 (adenylosuccinase ADE13): involved in, IBA; IEA
